Kinase: CHEK2 (checkpoint kinase 2)
Species: Homo sapiens
Database: PTMsigDB
Category: kinase substrate sites from in vitro kinase-to-phosphosite screens

Substrates and sites (33):
- ABCC1 (ATP binding cassette subfamily C member 1 (ABCC1 blood group)): S800
- AFDN (afadin, adherens junction formation factor): S216
- APC (APC regulator of Wnt signaling pathway): S2028
- CALU (calumenin): S69
- CDCA3 (cell division cycle associated 3): S94
- CEP170 (centrosomal protein 170): S866
- CHEK2 (checkpoint kinase 2): S163
- CRK (CRK proto-oncogene, adaptor protein): S40
- CTNNA1 (catenin alpha 1): S641
- CTTN (cortactin): S282
- EEF1D (eukaryotic translation elongation factor 1 delta): S86
- EIF2S3 (eukaryotic translation initiation factor 2 subunit gamma): T21
- ERBIN (erbb2 interacting protein): S1158
- KHSRP (KH-type splicing regulatory protein): S193
- LIG1 (DNA ligase 1): T152
- MACF1 (microtubule actin crosslinking factor 1): S2956
- NUCLEOLIN (nucleolin multifunctional protein): S328
- OSTF1 (osteoclast stimulating factor 1): S202; S213
- P4HB (prolyl 4-hydroxylase subunit beta): S427
- PROSER2 (proline and serine rich 2): T45
- PUS1 (pseudouridine synthase 1): T398
- Q16637-4: T25
- RBM7 (RNA binding motif protein 7): S136
- RPS11 (ribosomal protein S11): T15
- RPS27A (ribosomal protein S27a): S57
- SERBP1 (SERPINE1 mRNA binding protein 1): S243
- SLK (STE20 like kinase): S341
- TJAP1 (tight junction associated protein 1): S470
- TUFM (Tu translation elongation factor, mitochondrial): T107
- TUT4 (terminal uridylyl transferase 4): S831
- VCL (vinculin): S1002
- YTHDF2 (YTH N6-methyladenosine RNA binding protein F2): S394
- YWHAQ (tyrosine 3-monooxygenase/tryptophan 5-monooxygenase activation protein theta): T30
